TG(18:2(9Z,12Z)/18:3(9Z,12Z,15Z)/20:2n6)
Homo sapiens, Harmonizome dataset HMDB Metabolites of Enzymes

Link: http://www.hmdb.ca/metabolites/HMDB52743
Set type: metabolite
Association: protein-metabolite associations by manual literature curation
Measurement: association by literature curation

Genes (34):
APOA1, APOA4, APOA5, APOB, APOC3, APOE, CD36, CEL, CES1, CETP, CPT1A, CPT1B, CPT2, DGAT1, DGAT2, LIPA, LIPC, LIPE, LIPF, LIPG, LPL, MGLL, MOGAT1, MOGAT2, MOGAT3,
MTTP, P4HB, PLB1, PNLIP, PNLIPRP1, PNLIPRP2, PNPLA3, PNPLA4, SLC27A1
